ILK (Homo sapiens): relations recorded in MSigDB transcription factor motif sets

ILK has its expression controlled by EGR1; EGR2; EGR3; MAZ; MYC; RELA; ZBTB14.